Disease: Netherton syndrome
Species: Xenopus tropicalis
Database: Alliance of Genome Resources disease annotations
Description: A skin disease that is characterized by chronic skin inflammation, trichorrhexis invaginata, atopic dermatitis and has material basis in mutations in the SPINK5 gene resulting in reduced capacity to inhibit serine proteases expressed in the skin.
Identifier: DOID:0050474
Synonyms: Comel-Netherton syndrome; ichthyosiform erythroderma with hypotrichosis and hyper-IgE; ICHTHYOSIS LINEARIS CIRCUMFLEXA; NETH; Netherton disease; NS
Parent terms: is a autosomal recessive congenital ichthyosis; is a syndrome; is a Multiple Abnormalities
Evidence codes: IEA electronic annotation

Associated genes (4):
- LOC100485347 (trypsin): implicated via orthology, IEA based on KLK5 (Hsa)
- LOC100494615 (ovomucoid): implicated via orthology, IEA based on SPINK5 (Hsa)
- LOC100485189 (trypsin): implicated via orthology, IEA based on KLK5 (Hsa)
- LOC100487533 (trypsin): implicated via orthology, IEA based on KLK5 (Hsa)
